Charcot-Marie-Tooth disease axonal type 2JJ
Xenopus tropicalis, Alliance of Genome Resources disease annotations

A Charcot-Marie-Tooth disease type 2 that is characterized by adult onset of distal sensory impairment and distal muscle weakness and atrophy predominantly affecting the lower limbs and that has material basis in heterozygous mutation in the BAG3 gene on chromosome 10q26.

Identifier: DOID:0051043
Synonyms: Charcot-Marie-Tooth neuropathy, type 2JJ; CMT2JJ
Parent terms: is a Charcot-Marie-Tooth disease type 2; is a autosomal dominant disease
Evidence codes: IEA electronic annotation

Associated genes (1):
- bag3 (BAG cochaperone 3): implicated via orthology, IEA based on BAG3 (Hsa)
